GO term: nucleus (part 1 of 2)
Species: Bos taurus
Database: Gene Ontology annotations
Description: A membrane-bounded organelle of eukaryotic cells in which chromosomes are housed and replicated. In most cells, the nucleus contains all of the cell's chromosomes except the organellar chromosomes, and is the site of RNA synthesis and processing. In some species, or in specialized cell types, RNA metabolism or DNA replication may be absent.
Identifier: GO:0005634
Synonyms: cell nucleus
Parent terms: is a intracellular membrane-bounded organelle
Child terms with annotated genes: nuclear envelope (284); nuclear lumen (2554); nuclear inclusion body (10); germ cell nucleus (12); pronucleus (9); nuclear protein-containing complex (1064)
Aspect: cellular component
Further genes annotated only to more specific terms: 808
Evidence codes: EXP inferred from experiment; IBA biological aspect of ancestor; IDA direct assay; IEA electronic annotation; IMP mutant phenotype; ISS sequence or structural similarity

Genes annotated directly (62):
- ANXA4 (annexin A4): is active in, IBA | located in, IDA PMID:8747329
- CRABP2 (cellular retinoic acid binding protein 2): located in, IEA | part of, IEA | is active in, IBA
- NR5A1 (nuclear receptor subfamily 5 group A member 1): located in, IMP PMID:10567391; ISS; IEA
- PPT1 (palmitoyl-protein thioesterase 1): located in, IEA; ISS; ISS PMID:8895569
- CASP14 (caspase 14): located in, IEA | part of, IEA
- IGFBP3 (insulin like growth factor binding protein 3): located in, EXP PMID:12912978; ISS; IEA
- PSMB1 (proteasome 20S subunit beta 1): is active in, IBA; IEA | located in, IEA; ISS
- PPP2CA (protein phosphatase 2 catalytic subunit alpha): is active in, ISS; IEA | located in, ISS; IEA
- VIM (vimentin): located in, IDA PMID:15483223
- CDK9 (cyclin dependent kinase 9): is active in, IEA; IBA | located in, IEA
- MX1 (MX dynamin like GTPase 1): is active in, IBA | located in, EXP PMID:19951175; IDA PMID:19951175; IEA
- PAPOLA (poly(A) polymerase alpha): is active in, IBA | located in, EXP PMID:17172643; IEA
- DDB1 (damage specific DNA binding protein 1): is active in, IBA | located in, IDA PMID:22542975; IEA; ISS
- UVSSA (UV stimulated scaffold protein A): is active in, ISS
- TSSC4 (tumor suppressing subtransferable candidate 4): is active in, ISS; IEA | located in, ISS; IEA
- HIF1A (hypoxia inducible factor 1 subunit alpha): located in, IDA PMID:16014047; IEA; ISS | is active in, IBA
- PARG (poly(ADP-ribose) glycohydrolase): is active in, IBA | part of, IEA | located in, ISS; IEA
- HMGB1 (high mobility group box 1): is active in, IBA | located in, EXP PMID:7409193; IEA
- EP300 (E1A binding protein p300): located in, IDA PMID:16760386; IEA
- DCUN1D5 (defective in cullin neddylation 1 domain containing 5): is active in, IBA | located in, IDA PMID:29958295; ISS; IEA
- PSMB5 (proteasome 20S subunit beta 5): is active in, IBA; IEA | located in, ISS; IEA
- RANBP2 (RAN binding protein 2): is active in, IEA; IBA | located in, ISS; IEA
- PSMA5 (proteasome 20S subunit alpha 5): is active in, IEA; IBA | located in, IEA; ISS
- TRMT1L (tRNA methyltransferase 1 like): is active in, ISS; IBA
- LETMD1 (LETM1 domain containing 1): is active in, IEA | located in, ISS; IEA
- LIPE (lipase E, hormone sensitive type): located in, ISS PMID:15242332
- ANXA1 (annexin A1): is active in, IBA | located in, IDA PMID:8747329; IEA; ISS
- ANXA2 (annexin A2): is active in, IBA | located in, IDA PMID:8747329; IEA
- PRKACA (protein kinase cAMP-activated catalytic subunit alpha): is active in, IBA | located in, EXP PMID:10684253; ISS; IEA
- INTS14 (integrator complex subunit 14): is active in, IEA | located in, ISS; IEA
- MTUS2 (microtubule associated scaffold protein 2): is active in, IBA | part of, IEA
- HIF1AN (hypoxia inducible factor 1 subunit alpha inhibitor): colocalizes with, IEA | is active in, IBA | located in, IEA
- H1-8 (H1.8 linker histone): located in, IDA (part of oocyte) PMID:22898029; IEA | is active in, IBA
- WASF1 (WASP family member 1): located in, IDA (part of blastoderm cell; exists during mitotic interphase) PMID:15581863
- YARS1 (tyrosyl-tRNA synthetase 1): located in, IEA; ISS | is active in, ISS
- CUL4A (cullin 4A): is active in, IBA; IEA
- UFL1 (UFM1 specific ligase 1): located in, IDA PMID:30881595; IDA PMID:31721015; IEA
- RBBP4 (RB binding protein 4, chromatin remodeling factor): located in, EXP PMID:8602529; IEA; ISS | is active in, IBA
- PABPN1 (poly(A) binding protein nuclear 1): is active in, IBA | located in, EXP PMID:10688363; ISS; IEA
- PSMA1 (proteasome 20S subunit alpha 1): is active in, IEA; IBA | located in, IEA; ISS
- ZC3H14 (zinc finger CCCH-type containing 14): is active in, ISS; IBA | located in, ISS
- ELOF1 (elongation factor 1): is active in, IEA; ISS PMID:34108662 | located in, ISS; IEA
- IRF7 (interferon regulatory factor 7): located in, IEA | part of, IEA
- RERE (arginine-glutamic acid dipeptide repeats): is active in, IBA | located in, IEA | part of, IEA
- ADIG (adipogenin): is active in, IBA | located in, ISS PMID:15567149
- TSLIG1 (tRNA splicing ligase complex subunit 1): is active in, IEA | located in, ISS; IEA
- STAT3 (signal transducer and activator of transcription 3): is active in, IBA; ISS | located in, IEA; ISS
- INTS11 (integrator complex subunit 11): located in, IEA; ISS | is active in, ISS; IBA
- NFE2L1 (NFE2 like bZIP transcription factor 1): is active in, IBA | located in, ISS; IEA; ISS PMID:24448410; ISS PMID:29149604
- PRKACB (protein kinase cAMP-activated catalytic subunit beta): is active in, IBA | located in, EXP PMID:10684253; IEA
- PPP1R16B (protein phosphatase 1 regulatory subunit 16B): located in, ISS; IEA; ISS PMID:12055102
- MYOD1 (myogenic differentiation 1): located in, IEA; ISS; ISS PMID:11711431 | is active in, IBA
- KLHDC2 (kelch domain containing 2): is active in, ISS; IEA | located in, IEA
- ESR1 (estrogen receptor 1): is active in, IBA | located in, IDA (part of mammary gland epithelial cell) PMID:12740019; IEA; ISS
- FBXW7 (F-box and WD repeat domain containing 7): is active in, IBA; IEA
- SHMT1 (serine hydroxymethyltransferase 1): is active in, IBA; IEA | located in, IEA; ISS
- PSMB2 (proteasome 20S subunit beta 2): is active in, IBA; IEA | located in, ISS; IEA
- INTS9 (integrator complex subunit 9): located in, IEA; ISS | is active in, ISS
- TFE3 (transcription factor binding to IGHM enhancer 3): located in, IEA; ISS | is active in, ISS; IBA
- GAPDH (glyceraldehyde-3-phosphate dehydrogenase): located in, ISS; IEA | part of, IEA
- DNTT (DNA nucleotidylexotransferase): is active in, IBA | located in, EXP PMID:3755527; ISS; IEA
- GSN (gelsolin): colocalizes with, IEA

Genes annotated directly: located in, IEA (2528):
HES6, MGRN1, A0ABI0P7D6, SREK1, A0AAF6ZNZ9, LHX1, MTOR, XRCC1, MLKL, SYK, RARB, EGLN2, A0ABI0P7V3, NPLOC4, NAA40, OTP, NOTCH2, ZNF207, LOC100140695, EPC2, LOC100847180, IRF2BPL, BTAF1, ZNF768, ZNF331,
METTL5, CRIPTO, GYG1, LOC790009, LOC132345710, TSR1, FKBP3, FIGLA, ONECUT2, SIX3, RGS3, TCEAL7, ZSCAN31, RANBP3L, CAMK1D, ACTR8, WDR37, LOC132344703, EIF2AK2, RAI1, LOC132344711, ASXL3, ADAD1, STAG1, PADI6,
RAD18, PIK3CB, IMP3, PARP2, ZNF470, KHDC3L, PARPBP, RB1CC1, KDM4C, TCEAL1, TAF8, FGFR1, LRP1, SMARCC1, EIF3E, TRIM39, LOC614260, ESRRB, WWC1, SRPK2, DTWD1, SPEG, METTL21E, NFILZ, A0ABI0P3J6,
QTRT1, MED22, LOC789960, SALL3, PTK6, A0AAA9T7D1, HHEX, A0ABI0NMN4, JDP2, LOC132343634, ZNF226, TULP3, PLAGL1, ZNF283, FBXO7, STUB1, FTSJ1, ELP1, DUSP8, COPS7B, RGS20, DHX8, USF2, LOC132344715, APC,
MCM2, CHEK1, FAM47E, ZNF516, U2AF1, PPM1D, EEF1E1, NUGGC, BMAL1, A0AAA9SQD9, ZNF385A, RHOC, DACT1, ZNF865, XAF1, LOC107132556, A0ABI0NR31, ZMIZ1, MDM2, LUC7L2, LOC132346044, LOC107132243, HAX1, ASXL2, SMARCC2,
UHRF2, HAT1, ANAPC7, LOC107132395, LOC107131530, TOR1A, TRIM41, ATXN1, MINDY3, C19H17orf113, DTL, ZSWIM1, MED21, TNFAIP3, RALGAPA2, ZNF575, RNPC3, A0AAA9S6A2, TOP1, TAF7L, LRRC41, DUSP10, SFMBT1, HOXA10, ZNFX1,
H1-12, A0ABI0NYH7, ZRSR2Y, ADK, BARD1, NOL7, HDAC9, ACTR5, A0A3Q1MD54, DIP2B, A0ABI0NV95, AKAP7, FAAP100, JUNB, FANCC, ELL2, JMJD8, COTL1, MMP12, HDAC10, UBASH3B, ZBTB37, TRIM7, TAF4, NFATC3,
RBM15, LOC786987, TSPYL4, PTPN20, RGS22, DDX54, A0ABI0NQ32, ZMYM2, ZNF281, DNMT3B, CMYA5, MALT1, BLM, ZMIZ2, PHACTR1, SRGAP2, PELP1, PLD4, SCAPER, HNRNPA3, ZNF473, KMT2C, TRIM8, A0ABI0NZC5, PSMC3,
MED13, GABPA, FBXO5, CIAPIN1, NARF, DLX6, CAMTA2, SESN3, LOC104968500, TELO2, CENPBD1, TAF5L, UBE2QL1, ATXN7L3, EP400, SUB1, ERCC3, A0ABI0NQ70, SOHLH2, LOC132342124, TAF9, ZC3HAV1, ASAH1, MUC1, EFNB1,
WHR1, TP73, STK40, NRDE2, A0ABI0P3E6, ZBTB12, NUP35, ZBTB5, POLR2M, TBX5, ZNF710, A0A3Q1LTV2, PRMT3, TUBB, SRSF4, DLX3, STAG3, CTPS1, APPBP2, RPA3, ZRANB2, CEP164, TAX1BP3, ZNF514, POU2F3,
NDRG1, CDCA7L, TCF4, F1N235, SOX5, ZC3H15, IRF2, RNASEH2A, SMARCE1, CTCFL, FBXL3, CPSF7, ZNF524, TRIM23, TFCP2, ERBIN, RNF2, GON4L, HR, A0ABI0NXL3, MYEF2, NFATC2IP, TP53BP2, A0ABI0NNJ9, ELL,
CAMKMT, ZNF189, PAF1, SMPX, NFIC, GEM, SDCBP2, SHPRH, A0AAA9SEK0, NKX2-1, NR1I2, FLAD1, EXOSC1, TCF3, A0ABI0P0X3, INTS10, DTX3, ASH2L, DMC1, LIN54, KIF23, A0AAA9TXY5, TASOR, LOC112442676, MTREX,
TAF9B, GTF2H1, SRPK1, RBBP5, MED20, VEZT, A0AAA9SZI1, HSPA4L, IPO13, TIAL1, CASP3, SRSF5, RSF1, KAZN, TAF1, A0ABI0NJD4, HJURP, RAD54L, INCENP, PHF13, TRIM35, A0AAA9TF65, MED8, TAF4B, ZNF260,
CUEDC2, YY1, PTPN23, MED14, ZNF596, CIDEA, DTNBP1, ANAPC1, TPR, MEIOB, TRIM28, A0ABI0NLK7, LOC112445820, IGFN1, DDX39A, ZFAT, LGALS12, HNF4G, RUVBL1, PAXX, CENPB, EAPP, YAP1, YAE1, RAD1,
DDX20, PKN3, MED7, GTF2IRD1, ILF3, ZNF711, RWDD3, KHDC4, TCF7, TPRKB, KMT2A, TRIM25, LOC100299757, MLLT11, LOC790324, PHF20, PRDM4, E2F7, SLX1A, ZNF24, TCEANC, RIPPLY2, MAP2K7, ASB10, SNRPA1,
ZNF521, GMEB2, PREP, ATF6, VPS36, TCF7L2, RPP25L, CASP2, PMS1, ASCL5, TEN1, RBM25, CNOT2, DCUN1D4, KRCC1, A0AAA9TDR2, DUS1L, A0ABI0P230, LOC786256, MATR3, ZNF800, LOC532036, PRTG, UNC45A, NR2C2,
HDAC3, ZNF394, CHD2, LOC100297725, SEPSECS, LOC515042, CPNE2, EFCAB6, MBNL3, ADRB2, ERCC4, A0ABI0NWC0, AHCTF1, INPP5K, RPL22, MYOZ1, FKBP4, PKHD1, KMT2E, ZBTB17, ASPM, WBP4, RELB, NOL11, E2F8,
A0ABI0P4E3, A0ABI0NS77, RGS13, HOXA9, CASP9, A0ABI0NSH1, CERS3, ZNG1, LOC101902808, YWHAB, TLE7, SIN3B, SKP2, ZNF761, BRD8, SLC39A9, SNF8, MED10, DHCR24, CMAS, MED16, MIF4GD, PHF21A, NFRKB, MECOM,
NDRG2, CTCF, THOC5, A0AAA9T1N2, A0AAF6Z046, GPKOW, MRI1, LOC619094, DUSP26, LOC132344526, ZNF697, GFI1, CAMKK2, PKDREJ, BAZ1B, HCFC1, MYOCD, HOXC13, ZNF182, SNRPB2, ZFTA, KLF15, NAF1, ZNF740, LOC132344466,
HES7, LRWD1, HNRNPH3, A0ABI0NU26, NKX2-5, A0AAA9SXC3, ETS1, TIA1, AIPL1, INTS4, HESX1, PRDM2, ASCL3, SRRM2, CWC25, CDKN1C, SCAF8, POLA2, ESS2, ZBTB21, ORC6, TSC22D4, IFI16, RBL1, LOC101906134,
A0AAA9RXV7, ZNF667, EYA1, PRPF39, PPP1R7, CLOCK, POU3F2, PFN3, ATOH1, EGFR, TUNAR, ZNF148, CEP57, THOC6, ELAVL1, SPI1, LOC112441635, ID1, TBXT, DCAF1, ZBTB4, A0ABI0P519, PPP1R13L, EIF2B5, GH1,
LOC104972622, CENPT, ZBTB34, RAI14, PPP1R10, DCAF8, NFE2L3, CBX2, FTO, MTA2, SKAP1, MLX, ZNF414, A0A3Q1MFW6, MRGBP, UPF3A, S100A5, PIAS4, TAF3, MED12, LOC132346643, BUB1, A0ABI0P549, VPS72, IKBKE,
CIRSR, NUAK1, SIRT6, TSPYL5, ZSCAN9, TXNL4A, EXOSC5, HEY2, BCLAF3, PTK2B, SH3BP4, MIPOL1, UPF3B, MAFB, DMRTB1, A0AAA9SP47, EEF1AKMT2, TET3, H2BC3, GLIS3, BACC1, MCM10, A0AAA9T5B5, TAF15, ZNF282,
PCGF2, NHLH1, LOC132344649, ANAPC5, TRMT5, YAF2, ARFGEF1, RB1, FRK, RANBP17, LOC132344508, A0A3Q1LJJ1, CCN5, CDC25B, HNF4A, ERBB4, E1BIM7, TERT, CFDP2, SDE2, PSMC6, CDC40, BIN1, FLII, SMOX,
MED9, VGLL3, RCOR2, SPHK2, HIRA, LOC132344680, TFAP4, MSANTD4, USP48, NANOS2, TJP2, DCLRE1B, A0AAA9S1D1, MIDEAS, POLR3G, LOC100336984, RFX3, CENPE, HOXC4, LOC512684, KDR, MEIS2, LOC100848353, NEK9, SETBP1,
NR3C2, DCP2, A0ABI0NMZ8, BICRA, SETD7, CUX1, PRDM14, MBIP, FANCM, COPS5, UBAP2L, PRDM1, MPHOSPH6, NDC80, ZNF32, ECPAS, NUDT12, A0AAF6YNQ3, NANOS3, CNOT6L, SYCP2L, PIP, MECP2, A0A3Q1MGF7, FAT1,
RBM39, NACC2, ELF3, LOC112441582, CCNT2, MED26, ZBTB1, PIF1, CRYGC, AIMP2, A0ABI0NSG4, WEE1, TCF12, SOX4, RANBP3, ZBTB6, RUNX1, A0ABI0P250, SETD2, CGRRF1, RELA, WARS1, ZNF500, HOXD12, A0AAA9S9E6,
ISL1, CPSF2, CDC14A, FIBP, LSM7, LOC101904642, DLC1, TPP2, DLX4, WDHD1, PSMD10, TEAD3, WAC, OGA, ZNF461, G3N223, HMOX1, BTRC, LOC132344669, HUS1, CHTOP, BLZF1, A0ABI0NNE3, IKZF1, CHD1,
POLR3E, IPPK, PAN2, ETHE1, NOP2, CCHCR1, NCAPD2, ZNF322, CPSF4, A0ABI0NR42, EXOSC3, RLIM, RPL30, RFWD3, ZNF213, BCL9, KDM6A, STRADB, EIF3G, MEGF8, EML3, ORC2, LOC132344597, DNAJB1, ORC5,
FTSJ3, A0ABI0NRQ0, BOLA2B, TJP3, CELF5, ICE2, NIBAN2, GTPBP4, HTATSF1, GLMP, TDRD9, G3X6P7, FLT4, HCFC2, RALY, A0ABI0NNP9, NUP160, POU4F1, NAA15, PREB, TOX, ZNF622, CELF6, HNRNPC, XPO7,
ATOSA, ZNF782, CCNE1, LOC787812, STK36, A0A3Q1LX83, DGKQ, EZH2, INSM2, HES3, F1ME11, C18H19orf33, SRCAP, A0ABI0P2X1, NAA11, SCAND1, SH3BP1, MACROH2A1, CDC73, EXOSC8, FOXN2, ZSCAN12, WT1, GTF2A1L, ZBTB20,
HDGFL3, STPG1, LOC132344503, BAZ2B, WDR20, LOC539166, CDC26, HNRNPD, MIER1, PCIF1, NUTF2, RRP12, IPO7, ZBTB46, PHF3, CBS, A0ABI0NJ25, CHAMP1, LOC100848077, POLE, HMGXB4, MOB1B, ZNF112, SSUH2, POT1,
PIAS1, PIP4K2B, G3X796, DYNLT3, MED28, A0ABI0NVE3, LOC112441581, JARID2, IMPDH1, APPL2, HIP1, ZFP28, UBXN2B, APBB3, LOC112442552, WAPL, NIPBL, SCRN1, SH2B1, USP50, ZNF200, PIP5K1A, A0AAA9SV49, SAAL1, HNRNPDL,
DMP1, RPA1, CCDC62, G3MXN8, ADAR, E1BAB2, RAD51D, EEFSEC, NOX4, DMRT3, IRAK3, POLI, HDLBP, HOXB6, PDZD2, RARG, SNRNP35, SP1, MCM4, A0ABI0P6M6, RYK, MYCBP2, ZC3H10, NPM2, KHDRBS3,
MED24, A0ABI0NQC8, PSME3IP1, CBFB, A0AAA9TEU1, STPG4, TRIP4, MAGI2, MYNN, LARP6, BCL11B, RARS1, HERC2, SERTAD1, A0ABI0P5H1, CBX4, RPS25, UBASH3A, POU4F3, DBX2, COPS2, NEK7, NUBP2, GTF3C6, TAL2,
ZNF140, LONP2, MED6, NUF2, PAPOLG, RBM3, HSPB2, BAZ1A, PHC3, TRIM6, SKIC2, NAA30, CERS5, A0AAA9SBW6, EMSY, PAX4, NR2C2AP, NUP98, NKX2-3, POLE3, RING1, STOX1, ACTL6A, SNRNP25, MSH3,
MTF2, GNA13, BUD13, OLA1, RAD52, ZBTB35, A0A3Q1LT36, BAG1, SF3B2, ZNF532, MAML3, PSMC3IP, HOXB4, IPO8, ZNF316, MEOX2, SS18, NCOA6, GDF15, HOXC12, A0AAA9S636, JMJD7, TNFRSF6B, PWWP2A, A0AAA9TT24,
ZCCHC8, TXNL1, CAVIN1, LOC780876, A0ABI0P545, MVB12B, ZNF582, A0A3Q1M0D1, POLR1B, RYBP, PTPN14, DIAPH3, PQBP1, UPRT, POU6F2, TENT4A, HOXD10, PHLPP2, MYH9, SMARCA5, H2BC1, KANSL3, TNIK, ZMYM5, ZYX,
NCOA5, CNPY4, HMGN5, NPAS3, LOC132344702, POGK, NXT1, A0A3Q1M2Z2, ZFP30, PITX2, ZSCAN25, HELZ, SNRPA, IGHMBP2, RAD51B, DNMT3L, ZBTB24, IPO5, A0AAF6YHR7, ETV2, NFKBID, DQX1, HECA, ADAD2, A0ABI0NSY8,
CBFA2T3, VRK2, PAX5, CENPX, U2AF2, SP3, SLFN14, CCS, NCAPD3, RNF111, WDFY1, MGA, IWS1, LUC7L, SMYD1, THRAP3, STAG2, H2AC1, ZNF605, ZNF449, MLXIP, RECQL, NFKB2, SERPINB10, SETX,
A0ABI0NL49, RGS17, TP53RK, RXRB, A0ABI0P417, KDM3B, SP7, PMS2, PATZ1, CWF19L2, ITPR3, FST, FANCA, BCL9L, ZNF35, E2F2, LMNB1, R3HDM2, BBX, A0AAA9SZG7, ELP5, ZNF687, WDR33, FOXJ2, LOC768229,
SAP30, PLEKHA2, RNF11, HCK, TDP1, FKBP5, NFIA, SESN2, ZNF367, LOC508131, A0ABI0P2V2, ZBED4, RAD17, SET, MN1, LOC132344717, MYPN, LOC101908069, MRTFA, PAPOLB, LOC112445102, RTRAF, SH3BGRL, RBPMS, ZNF593,
PRDM11, MOB2, EAF2, RAD21L1, FRAT1, ANKRD11, CENPL, WDTC1, XPO6, SAMD11, SNAPC5, LOC101904435, A0ABI0NJQ3, MOSPD1, DACH2, XPA, DVL2, BAZ2A, ELK4, AQR, EPM2A, LOC112446636, CSTF3, ZIC4, SUPT16H,
ZNF618, A0ABI0NNN8, GPER1, DNAJA3, SDCBP, C16H1orf174, CACTIN, A0ABI0NP36, ADAM19, PRM1, SUGT1, SETD5, SMAD6, DDX59, ZFP3, CRY2, LHX5, SNAPC4, ZNF398, MGMT, ARHGAP19, SUPT5H, ZNF554, LOC100296121, EME1,
MACROD2, CDK2AP1, LAS1L, ZNF385B, ARL4D, TLE6, ZFR, IRX4, MLXIPL, AIFM1, MEX3B, SEBOX, F1MKV5, ETV3, ZNF23, PRDX5, SAFB, ZNF134, NOC3L, SMG1, ZNF592, NOTCH3, ZNF423, PIK3C2B, A0ABI0NT72,
STAT1, PIK3R5, MAGI3, PLEKHA1, HPSE, TRAF4, DCLRE1C, MORC3, IFT74, LOC132343483, CATIP, SREBF1, ZSCAN2, SPOPL, FGD2, ZNF132, CECR2, FBXO11, MEX3C, RNGTT, A0ABI0NRB4, CTC1, SF1, SGO1, HDAC11,
H2BC11, LOC100139362, CREB5, BRD4, ASCL4, KIF14, ANAPC13, MORF4L2, ZC3H8, HMGA1, MED13L, ATF1, SKI, TAF5, LOC512248, A0AAA9SSU7, ZBTB14, VBP1, LANCL2, S100A11, CUL3, FGF10, AKAP8L, CENPK, CMIP,
PPM1G, NXF2, ISL2, FOXI1, MAB21L2, LOC132344678, SNRPC, PES1, HELLS, A0ABI0P0P1, TRERF1, PTBP3, NUDT5, A0AAA9T879, MRE11, CHMP5, TRIM68, LOC112443416, ANHX, BCAS3, COPS7A, FLYWCH1, CRYM, OVOL2, CC2D1A,
SSBP3, UNG, A0A3Q1MB79, GLI1, A0ABI0NKV7, PIAS3, DDX17, RBM45, ZNF8, TBX4, SEC14L2, KLF12, MIS18BP1, ELAC2, HOXD4, SALL2, POU2AF3, ANKHD1, USP25, ZNF789, ZNF444, A0ABI0NP24, ARIH2, OSER1, CDK7,
LOC614922, LOC783540, MED23, WAS, ZNF827, SELENBP1, RRS1, TWIST2, NAA20, DNAAF4, JPT2, KIF2C, SUPT3H, LARP7, MORC2, PIK3C2A, DTD1, ACOT13, SAMSN1, SOX30, TADA3, CTR9, BHLHE41, REC8, IGF2BP3,
MBD2, TNFAIP1, IER3, BRDT, NPEPPS, A0ABI0NIS6, IRX3, FHL5, CWF19L1, MED31, MLLT1, SATB1, STARD9, CDKN2AIP, WRN, ISOC2, UCKL1, FUBP1, YJU2, A0AAA9TJU8, NEDD9, OTUD7B, NDUFAF3, PICALM, DDX31,
NSMF, RBM47, IER5, RBM12, A0A3Q1LND7, WBP11, ZBTB32, MTF1, RMI1, AFF1, SAE1, ANP32E, CHD5, PRKCI, MTDH, MED15, ZCCHC7, TSC2, CSTF2T, FANCL, ZMAT4, HSPA12A, A0AAA9SP60, SENP6, SLX4,
LOC132344681, NFS1, LOC101905053, A0ABI0NXZ5, ZNF280A, ZNF775, AFMID, B9D2, LOC132344584, MUS81, FER, MORC4, LOC100847190, IL16, KMT2B, ARHGAP11A, USP31, A0A3Q1M5G4, ZNF319, ZNF287, AGFG1, IRF2BP1, RECQL4, BLCAP, RD3,
ZNF805, MED17, A0ABI0P800, OCRL, ZBTB39, GRK5, LOC132344677, S100A12, S100A13, A0ABI0NT03, IVNS1ABP, ZNF613, RALBP1, A0ABI0NNN1, COMMD6, DHX16, LEO1, A0AAA9S4Y4, YWHAZ, ZNF22, RAF1, TTF2, PKD1, CPEB4, SYAP1,
KDM6B, ZFP64, LOC107131385, CENPN, ALOX5, PRDM8, MBD3L1, ZNF286A, MCRS1, SPDYA, A0ABI0NTG9, PROP1, ZFAS1, NCBP1, KLHDC10, WRNIP1, NOVA1, NUP205, JAK2, NAB2, EGR3, SMIM45, ATF6B, XIAP, TMPO,
CDKN1B, OTUD3, A0ABI0P7C8, PHLPP1, ZNF416, RNF17, LOC132344704, PIWIL4, LOC616431, MIER3, PRDM16, HNRNPH1, PRKN, DSP, EED, LOC784148, MMP2, ANAPC4, ZNF384, ARHGAP35, FMR1, PRAG1, ZNF527, LEF1, DNAJC8,
ELP6, RSBN1L, ZNF346, THEMIS2, MED18, CBLL1, A0ABI0P4P2, FIZ1, ZBTB45, POLN, KMT2D, RPAP1, BPTF, DACH1, A0A3Q1LQK3, TBX3, DDX41, E2F1, CPNE7, E2F4, DDX39B, RMP64, CRNKL1, HNRNPAB, LOC615112,
MNAT1, POLR1A, WWOX, FBP2, MED11, MEX3D, WIZ, ITCH, EHMT1, SMC1B, TEAD1, ZNF292, A0A3Q1M3F3, DLX5, FAF1, KDM5A, ZNF641, LOC132344338, H2AC25, PIWIL2, SMARCD3, ZSCAN10, MPHOSPH8, ZNF235, RAD50,
MED29, ZSCAN16, TXK, MAU2, SP6, SLC7A6OS, LBR, HES5, RBM23, TFDP2, LCOR, ZNF317, SLIRP, SLC30A9, RAVER2, POU5F1, EXOSC9, DCAF6, ZNF705A, DPF1, RALGAPA1, POP1, PDCD11, SYCP2, IRAK1BP1,
NFYB, FAAP20, A0ABI0P245, CDKN1A, LPP, TENM4, ZNF638, LOC132344614, CACNA1A, KLHL15, ZNF483, RESTB, RNF14, DGKI, REV1, CNOT3, CAPN7, PPARGC1B, FBXL17, TRA2A, DZIP1, LOC132344488, RNASEH2B, DEK, BCL11A,
SPATA2, SNAI1, C11H9orf78, SATB2, TERF1, TAF6L, FZR1, GSK3B, METTL6, UBR2, SPRYD4, C2CD4B, ADCY10, ZFP1, ZBTB47, ZNF329, A0AAA9TY71, SSX5, IP6K2, MORF4L1, ACD, CRY1, MEF2D, CPNE3, PDZD7,
NCOR1, LOC132344459, KIF4A, TRPM6, MOK, FOXH1, FOXL3, APOBEC3Z1, PPRC1, GTF2F1, TLX2, KAT2A, ZNF674, PPP1R13B, ZC3H11A, LOC790201, PLCD4, LIG3, BOP1, LDB1, ZMYM3, ZBTB26, SACS, LAGE3, POLK,
NACC1, ZNF628, GSX1, TLK2, KIFC1, BTBD18, G5E651, SMG6, OTUD4, RNPS1, A0AAA9S157, ZNF395, FOXO4, ZMAT5, SOX6, A0AAA9TJG5, PLEKHO1, USP43, LOC132344679, DNAJC7, HMGXB3, SLBP2, CLDN19, CARM1, WWTR1,
ZNF654, PKN2, ZNF821, PLAAT1, LOC785568, OGG1, A0AAF6DM04, ATXN3, PMF1, ECD, LOC101902926, MAX, TAF12, FOSB, FAM193A, DDX6, UBQLN1, SEPTIN7, FANCF, ZNF655, XRCC6, BCOR, UBE2O, ZC3H7B, ARID1A,
ZNF75A, SFMBT2, NAV2, CCNK, ZNF16, MIS12, RORA, A0AAA9SIT7, UBA3, EPS15L1, HELB, KDM3A, A0AAA9TEK8, TOX2, PATL2, PNKP, RPS6KA4, ZFP42, A0ABI0NUQ8, LOC132342969, PLAA, GEMIN2, A0ABI0NJH9, ASPSCR1, ZNF496,
CIART, PSMD11, HDAC6, ZFP36L2, SMAD9, HLTF, GRAP2, BECN1, HDAC5, A0A3Q1LMY1, NOL10, PSMA8, GPS1, PML, G5E619, RPRD1B, SIAH1, CASP7, RXRA, CHCHD3, ETV5, PPAN, MARCHF7, A0ABI0P2L7, RBM10,
RUFY2, GZF1, A0ABI0NX62, SRRT, ZBTB22, ATE1, ZNF26, A0ABI0NMT7, HEMK2, RCOR1, CBX5, SYCE3, TTBK2, TFAP2B, SNRPD3, UBIAD1, ASCC1, ZNF569, HDX, NEK6, CAMK1, RIOX2, CAMKK1, MUTYH, SNRNP200,
ZNF488, CREBBP, FAM107A, TLE4, NOC2L, RPAIN, ZC3H6, OLIG3, ARID1B, LOC132343864, MEX3A, A0A3Q1LYQ0, IDE, ACBD6, RAD9B, BUB3, ASH1L, HNRNPR, LOC107131241, TFAP2C, ZNF584, A0ABI0NUB5, NHEJ1, ANKRD17, RNASEH2C,
HMG20A, ESF1, MAP2K1, MYBBP1A, FIP1L1, TMEM250, A0A3Q1LUN8, NEDD4, ZNF214, LOC101907835, CHMP4A, GPBP1L1, A0ABI0NTY9, FSD1, A0ABI0NRD1, MDN1, A0A3Q1LNX0, MXI1, LOC101904413, NOTCH1, TAF2, TAF6, ZNF333, CELF4, RPE65,
MAP1S, ARHGAP39, ARRB2, LRPPRC, LOC112442366, CUTC, HDAC4, RAVER1, BMAL2, LYAR, ZRSR2, A0ABI0NTI4, MEFV, IP6K3, AMIGO2, PIDD1, NRADD, NPAS2, VPS4A, YEATS4, NUB1, SPHK1, LOC782601, UBE2T, SACK1G,
KLHL22, INTS3, ZKSCAN8, PRC1, SMURF2, A0ABI0P533, ZNF362, A0ABI0P1A2, A0AAA9TRN2, LOC112445002, ELP2, A0ABI0P367, LOC112446327, CPEB2, A0ABI0NMV7, BRD1, STK24, TSLIG3B, ADRA1B, PPARA, VPS25, H4C14, SMAD5, TTF1, DDX19B,
GPATCH3, SRRM1, EHMT2, ZNF446, SPDEF, SPATA22, A0AAA9RY85, TCF15, TFCP2L1, ORC1, TENT5C, CDCA5, XNDC1, EPC1, SUPV3L1, BMS1, LOC100851913, LOC787858, WDR5B, CAV2, CLASRP, PAPSS1, HOXA4, DOT1L, NABP1,
ZNF583, LYN, ZMYND11, NAMPT, IRF9, UBQLN4, ARVCF, INO80, RSPO1, ZNF585A, ARL2BP, A0ABI0NLR6, CDK5RAP3, CTNNA3, MITF, LSM10, RHOB, TAF1D, DFFB, SMC2, CNOT1, NAP1L5, CENPBD2, USP45, HOXA6,
LOC132344600, GEMIN6, FOXC1, NR3C1, MLLT3, XPOT, PRKD2, HYPK, SFSWAP, LOC132344688, IKZF2, UIMC1, RBM17, LOC101902838, ERICH6, USP44, CBX3, ISY1, ATRX, TRIM17, F1MLM3, GLE1, POLE2, CDK20, TATDN3,
ZNF419, SDR16C5, WDR62, VEZF1, CPNE1, PRDX1, POLR3D, ZNF318, CUL5, LIG4, BCLAF1, VCPIP1, A0ABI0P4E8, MSL3, ZNF10, PMAIP1, TFAM, MMP14, LOC132344513, TRIM24, KAT14, PPP4R3B, ALX1, SF3A3, A0AAA9SKG6,
EIF3K, ZMAT1, LOC132342133, SSBP2, H1-5, TOP2B, GTF2A2, A0ABI0P2G5, HNRNPUL1, AFF3, MBNL2, ADARB1, PRKD1, PTPRE, CAD, A0ABI0P0L7, CDC45, MED12L, LOC100124497, AFF2, DDX42, MAP3K20, JUND, IFIH1, EPAS1,
HOXD8, LOC100139345, SOD3, LSM1, CNOT4, ZNF84, FEM1B, UBOX5, SMYD3, ZNF76, LOC101906592, ZNF385D, ZNF713, NCOR2, RMI2, SUZ12, HDAC2, PAX9, MED4, KCTD10, CPEB3, TRIM32, GEN1, TYK2, DESI1,
LOC781499, NUCLEOLIN, CD74, A0ABI0P801, ZNF565, LOC132344734, A0ABI0P0B0, PRMT2, PAN3, NEMF, VHL, SOX1, LOC785630, PRICKLE1, HOXB3, ARMCX3, AHR, HIC1, ZNF451, SVEP1, NDN, ARID2, SMARCA2, ZNF677, NIP7,
NBN, LOC101905399, CERS6, A0ABI0NNW6, SPTBN1, SUGP2, A0ABI0P0A1, TRPS1, CALCOCO1, EME2, MTAP, LOC618289, SERPINB9, ZNF48, GINS2, A0ABI0NP99, AIRIM, ZBED1, DERPC, PRUNE1, CYGB, F1N1P2, LACC1, PURA, CBX8,
LOC132344467, FAM32A, CBX1, ERG, IPO11, RBM42, EIF1, SLBP, MTA1, KDM1B, TATDN1, WDR11, KARS1, IGF2BP2, MED25, DLX1, KLF3, ERBB2, A0ABI0P5I5, CIC, KLF11, DYNLT4, A0AAA9TI49, SKIC3, TBL1XR1,
TBC1D1, ZNF784, LOC515089, ALS2, PRPF38B, G5E5H5, TCF20, TLE5, SMAD7, EWSR1, LOC132344603, SIM2, SOX13, TCTN3, HIRIP3, ZW10, LOC132344612, FHOD1, DBF4, POU3F4, LOC100140788, TCEAL8, SAP25, SESN1, ZNF624,
CREB3L2, PRKCD, SYNPO2, XAB2, STYX, ZNF2, UTP3, SYF2, TOPBP1, TARDBP, ELOA, GRHL1, A0AAA9T6K1, AZIN2, POU6F1, MAPK15, LOC528802, PHF14, THAP12, ASB7, ZBTB33, BIRC2, SP140L, GATAD2B, KAT7,
RGS8, JMJD1C, EBF4, NSD3, DNAJA1, CTNND1, A0ABI0P484, ATOH8, NOTCH4, CRTC1, IGF2R, IKZF4, VGLL4, NRF1, RCC1, ARK2N, TSHZ1, WWP2, A0AAA9TKM2, THRA, ZNF467, CHP2, ATF7IP2, GTF2A1, INAVA,
EEIG1, BIVM, SAP130, LOC101904753, HAPSTR1, ZNF215, LOC101905790, LOC112442391, INTS6, INO80E, SOCS7, RANBP9, PRMT2IP, PCGF6, LOXL3, BRD7, NUFIP2, POU2F1, USP49, SNRPN, CCDC174, MFAP3L, CENPM, MEPCE, E1BJ20,
WDR12, RNF4, U2SURP, TBX15, SCMH1, MIER2, CTDNEP1, CHD9, GLRX2, RFX1, ACSS2, HCLS1, LOC538435, SSU72, GTF3C5, NFAT5, SERTAD4, SPRY2, SUPT7L, KAT2B, PRKAA1, HTT, XRCC4, E1B983, ZNF175,
CREM, CERKL, HIC2, SIPA1, SNAPC3, MED30, THOC2, LOC132344707, COPS8, PFDN5, Q09YL7, FAN1, ZNF280D, RORC, LSM6, LOC112445146, PKM, TIMELESS, LRRC10, AHNAK2, ENOPH1, SBDS, NRIP2, PRRX1, RFX7,
DOCK10, PLSCR4, A0AAA9TDB1, NUDC, ZNF41, CNOT11, TCF25, LOC101903900, ZNF236, KAT5, ASCC2, UBTF, INTS2, ASCL1, FSTL3, NUDT16L1, IL37, PPWD1, SOX18, SMC6, CENPC, A0ABI0NTI8, ZNF354C, ZNF783, IPO9,
SNURF, ZNF526, CD2BP2, MTMR2, KLF4, SF3B4, ZNF555, MBD3, PLIN2, CDX1, ZSCAN29, CDC16, ZMYND8, HEMGN, LHX3, RUNX3, NR5A2, ZSCAN21, MBD5, A0ABI0NZS2, HSF5, TUBD1, LUZP1, ZNF684, NAB1,
TCF7L1, CENPO, YEATS2, CBX6, SPO11, A0AAA9TE47, A0AAA9SR86, PRPF31, LIN9, MBNL1, RERG, ILF2, LRR1, SIN3A, TSC22D3, A0ABI0P104, A0ABI0NX70, CCDC89, SLC5A5, DNMT3A, UBE2I, RAPGEF5, MAML2, MAML1, GEMIN8,
LOC100336539, OLFM2, A0ABI0NP76, AP5Z1, ZNF829, POLA1, E2F5, ANKRD16, LOC132345506, TAF11, NOC4L, TIGD4, ZNF382, AXIN1, CEP43, USP11, LSM11, A0ABI0P4K0, NTMT2, WDR82, A0ABI0NXE0, A0AAA9TND4, CDADC1, C1D, LOC785761,
RCOR3, NFIX, MEOX1, ALKBH6, E4F1, R3HDM4, TRUB1, TXNRD1, MSH4, EXOSC10, A0AAA9TRL7, ZNF25, MYSM1, TAF10, TRIM47, FAM124B, DBF4B, NUDCD1, EAF1, RUNX1T1, DCLRE1A, MPHOSPH10, ANKS1B, RPS6KA5, PDCD6,
TRPM7, DMAP1, ABT1, BCL6B, LOC788414, ZNF74, PPP2R5C, DTX3L, RAD51AP1, LOC789996, GCK, ZBTB16, TBPL2, GTF3C4, PRKCA, TESC, TSSK6, PRM3, A0AAA9U134, A0ABI0P043, PARP3, ZNF391, BCNT2, APLP2, DCP1A,
CRAMP1, ZNF217, MLH1, GTF2F2, MYT1L, PIP4K2A, EIF4G1, TADA1, GFI1B, CDKN2A, ENY2, RUNX2, A0ABI0NNQ3, TRIM69, AGTPBP1, GATAD2A, SAXO6, PTBP2, HARBI1, SKOR1, INO80C, CLSPN, RBX1, ESRP2, P2RX6,
INTS13, ZNF3, NOCT, TLE2, BTBD7, BAG6, XPO5, LOC101903126, SNTG1, WEE2, FAAP24, KIF18A, NUP43, NFATC4, SPAG7, MED27, ASXL1, A0ABI0P7K4, FKTN, RIPPLY3, TBX1, SRSF2, POU3F1, LOC132344667, FHL1,
POU3F3, CCDC85B, AFF4, RORB, SOCS1, TDG, CEACAM20, SRC, TFIP11, LOC132344719, VIRMA, KBTBD6, DDX23, AREG, BRMS1L, TBX19, PRKAA2, RNF40, NEXMIF, ZBTB7A, AR, SUPT6H, SGF29, GSC, ZNF772,
ZNF250, RBM19, CDT1, G3N1T1, PHKG1, XRCC5, BHLHE22, ZBTB25, ZBTB2, PBRM1, GCH1, FOXJ3, MVB12A, RAG2, LOC101906569, UBE3A, TGIF1, SART1, TRIM52, CTDP1, ESRP1, LOC132344698, INPP4A, DIS3, ATF2,
DYRK1B, OAZ3, KPNA4, A0ABI0NK72, ELF2, FIGNL1, CTDSPL2, MXD4, HOXB9, TEAD4, PIM1, URGCP, ACTR6, POLM, A0AAA9TPY5, ZNF169, SMAD3, MBTD1, PTEN, GRB2, ZNF536, KLF6, SPEN, NF2, EDC4,
ZNF358, SMG5, A0ABI0NLF5, A0ABI0NKW2, RPSA, LOC107132619, EXOSC4, ZNF541, LOC615581, LOC100140915, PARP4, ZIM2, LOC132343240, MAPKBP1, GCDH, COIL, CCDC106, DERA, KLF8, DNAJB11, AATF, A0ABI0P0R8, USF3, LOC132344712, A0AAA9TJX2,
CUL2, A0ABI0NKU2, H1-6, TOPORS, ZC4H2, E2F3, KLF7, ZHX1, POLR3B, SMG7, TRIM55, IRF4, SARNP, RAD9A, SSRP1, DBX1, GRM1, GPS2, RNF220, ZNF550, A0A452DJ23, NSUN2, DGKZ, LDOC1, ZNF814,
CASK, ZZZ3, THOC3, POU2F2, MORC1, MYBL2, TMEM115, UNCX, A0AAA9S2K6, CELF1, DNAJC1, SAV1, A0ABI0NUG7, CBX7, CENPQ, HCFC1R1, PPP4R3A, ATP1B4, EXOSC2, TBL1X, A0ABI0P1Y0, RALGDS, SFR1, ZNF699, EPM2AIP1,
RBL2, CDYL2, OTUD5, A0ABI0P592, TERF2, GYG2, ABL1, POLR1F, CDKL2, TBPL1, RBKS, ZNF93, EBF1, TNIP1, CNOT8, PCF11, RAD51C, SGTA, ZNF12, XPC, RSRP1, ZNF777, VPS4B, COMMD9, LOC112442960,
CENPS, IQGAP1, SETD1A

Genes annotated directly: is active in, IBA | located in, IEA (1081):
A0A3Q1LMR9 A0A3Q1LQC2 A0A3Q1LT45 A0A3Q1LUL4 A0A3Q1M1Z1 A0A3Q1M2W5 A0A3Q1M588 A0A3Q1M862 A0A3Q1M9G8 A0A3Q1MA64 A0A3Q1MFN8 A0A3Q1MJQ1 A0A3Q1MM38 A1CF ABRAXAS2 ADNP AGAP2 AHNAK AHRR AIRE AJUBA AK6 AK9 AKAP8 ALKBH1
